ap1 complex
Homo sapiens, Harmonizome dataset GO Cellular Component Annotations 2015

A heterodimeric transcription factor complex composed of proteins from the c-Fos, c-Jun, activating transcription factor (ATF) or JDP families. The subunits contain a basic leucine zipper (bZIP) domain that is essential for dimerization and DNA binding. Jun-Fos heterodimers bind preferentially to a heptamer consensus sequence (TPA responsive element (TRE)), whereas Jun-ATF dimers bind the cyclic AMP responsive element (CRE) to regulate transcription of target genes. (Gene Ontology, GO_0035976)

Link: http://amigo.geneontology.org/amigo/term/GO:0035976
Set type: cellular component

Genes (1):
- DDIT3 (DNA damage inducible transcript 3)
